Organism: Homo sapiens
Source: Human Phenotype Ontology gene annotations

Genes with this phenotype in their diseases (2):
- ZFHX3 (zinc finger homeobox 3): idiopathic generalized epilepsy 20 (OMIM:621500, 3/3)
- GNB1 (G protein subunit beta 1): intellectual developmental disorder, autosomal dominant 42 (OMIM:616973, 1/13)

Phenotype: EEG with temporal sharp slow waves
EEG with sharp slow waves in the temporal region. Sharp slow waves are focal sharp transient waves of a duration between 80 and 200 msec followed by a slow wave.
Identifier: HP:0011289
Parent terms: is a EEG with focal sharp slow waves; is a EEG with temporal epileptiform discharges
